cytoskeletal protein binding
Xenopus laevis, Gene Ontology annotations

Binding to a protein component of a cytoskeleton (actin, microtubule, or intermediate filament cytoskeleton).

Identifier: GO:0008092
Parent terms: is a protein binding
Child terms with annotated genes: actin binding (197); tropomyosin binding (11); tubulin binding (187); myosin binding (6); vinculin binding (2); kinesin binding (5); spectrin binding (4); filamin binding (4); actinin binding (2)
Aspect: molecular function
Further genes annotated only to more specific terms: 383
Evidence codes: IEA electronic annotation

Genes annotated directly: enables, IEA (41):
kif3a.S, mylip.L, ptpn3.S, nf2.S, msn.S, nf2.L, cald1.L, lsp1.L, spef1.L, mical2.L, epb41l4a.S, kif3a.L, slc4a1.L, epb41.L, farp1.S, ctnna1.L, spef1.S, epb41l5.L, anxa2.L, lsp1.S, ptpn4.L, farp2.S, ptpn4.S, epb41l5.S, epb41.S,
tnnc1.L, epb41l4a.L, cald1.S, epb41l3.L, epb41l4b.S, frmd3.L, epb41l2.L, tnnc1.S, slc4a1.S, ctnna1.S, msn.L, frmd5.S, rdx.S, anxa2.S, mylip.S, ezr.L
